Disease: Peritoneal Neoplasms
Species: Homo sapiens
Database: Comparative Toxicogenomics Database
Identifier: MESH:D010534

Marker or mechanism genes (10):
- VIM (vimentin): PMID 22784439
- IGF2BP3 (insulin like growth factor 2 mRNA binding protein 3): PMID 23621518
- MUC1 (mucin 1, cell surface associated): PMID 22784439
- CTNNB1 (catenin beta 1): PMID 22784439
- SLC2A1 (solute carrier family 2 member 1): PMID 22784439
- CALB2 (calbindin 2): PMID 22784439
- WT1 (WT1 transcription factor): PMID 22784439
- MLANA (melan-A): PMID 22784439
- PDPN (podoplanin): PMID 22784439
- MCAM (melanoma cell adhesion molecule): PMID 22784439, 23621518
